Organism: Homo sapiens
Source: Gene Ontology annotations
Aspect: biological process
Evidence codes: IDA direct assay

Genes annotated directly (1):
- ZNF212 (zinc finger protein 212): acts upstream of or within, IDA PMID:34815492

Further genes annotated to more specific terms (3):
- DRD1 (dopamine receptor D1)
- DRD2 (dopamine receptor D2)
- ARRB2 (arrestin beta 2)

GO term: walking behavior
The behavior of an organism relating to the progression of that organism along the ground by the process of lifting and setting down each leg.
Identifier: GO:0090659
Parent terms: is a locomotory behavior
Child terms with annotated genes: adult walking behavior (3)
